retinoic acid receptor signaling pathway
Rattus norvegicus, Gene Ontology annotations

A nuclear receptor-mediated signaling pathway initiated by a retinoic acid binding to an intracellular receptor of the nuclear receptor protein family, and ending with regulation of a downstream cellular process, e.g. transcription.

Identifier: GO:0048384
Synonyms: nuclear receptor-mediated retinoic acid signaling pathway; RAR signaling pathway; retinoic acid receptor signalling pathway
Parent terms: is a hormone-mediated signaling pathway; is a nuclear receptor-mediated signaling pathway
Aspect: biological process
Evidence codes: IBA biological aspect of ancestor; IDA direct assay; IEA electronic annotation; IEP expression pattern; IMP mutant phenotype; ISO sequence orthology; ISS sequence or structural similarity

Genes annotated directly (16):
- Thrb (thyroid hormone receptor beta): involved in, IBA
- Rxra (retinoid X receptor alpha): acts upstream of or within, ISO | involved in, IBA; ISO
- Esrrg (estrogen-related receptor gamma): involved in, IEA
- Thra (thyroid hormone receptor alpha): involved in, IBA
- Nr1h2 (nuclear receptor subfamily 1, group H, member 2): involved in, IDA PMID:7971966
- Rarg (retinoic acid receptor, gamma): acts upstream of or within, ISO | involved in, IMP PMID:11072095; IEA; IBA; ISO
- Rxrg (retinoid X receptor gamma): acts upstream of or within, ISO | involved in, IBA
- Rara (retinoic acid receptor, alpha): involved in, IEA; IBA; ISO
- Rxrb (retinoid X receptor beta): acts upstream of or within, ISO | involved in, IBA
- Crem (cAMP responsive element modulator): involved in, IEP PMID:15725648
- Actn4 (actinin alpha 4): involved in, ISS; ISO
- Pparg (peroxisome proliferator-activated receptor gamma): involved in, ISS; ISO
- Nos2 (nitric oxide synthase 2): involved in, IEP PMID:15602748
- Cyp26b1 (cytochrome P450, family 26, subfamily b, polypeptide 1): acts upstream of or within, ISO | involved in, ISO
- Ptf1a (pancreas associated transcription factor 1a): involved in, ISS; IEA; ISO
- Rarb (retinoic acid receptor, beta): involved in, IEA; IBA

Genes annotated directly: involved in, ISO (4):
Tbx1, Vdr, Snw1, Ncoa3

Genes annotated directly: acts upstream of or within, ISO (5):
Aldh1a2, Crkl, Cyp26a1, Greb1l, Pml
